Organism: Homo sapiens
Source: DISEASES (Jensen lab), knowledge channel; confidence from 1 to 5

Genes annotated directly: confidence 5, MedlinePlus (4):
- D2HGDH (D-2-hydroxyglutarate dehydrogenase)
- L2HGDH (L-2-hydroxyglutarate dehydrogenase)
- SLC25A1 (solute carrier family 25 member 1)
- IDH2 (isocitrate dehydrogenase (NADP(+)) 2)

Term: 2-hydroxyglutaric aciduria
An amino acid metabolic disorder that is an autosomal recessive neurometabolic disorder characterized by the significant elevation of urinary levels of hydroxyglutaric acid causing progressive brain damage.
Identifier: DOID:0050573
Synonyms: 2-Hga; 2-hydroxyglutaricaciduria
Parent terms: is a Metabolic Brain Diseases, Inborn; is a amino acid metabolic disorder
